GO term: regulation of arginine biosynthetic process
Species: Sus scrofa
Database: Gene Ontology annotations
Description: Any process that modulates the frequency, rate or extent of arginine biosynthetic process.
Identifier: GO:1900079
Synonyms: regulation of arginine anabolism; regulation of arginine biosynthesis; regulation of arginine formation; regulation of arginine synthesis
Parent terms: is a regulation of small molecule metabolic process; is a regulation of amino acid biosynthetic process
Regulates: regulates L-arginine biosynthetic process
Aspect: biological process
Evidence codes: IEA electronic annotation

Genes annotated directly (1):
- CLN3 (CLN3 lysosomal/endosomal transmembrane protein, battenin): involved in, IEA
